Organism: Escherichia coli K-12 MG1655
Source: iModulonDB, dataset precise1k
Method: independent component analysis of an RNA expression compendium
Expression variance explained: 0.09%

Member genes:
- aroP (b0112): aromatic amino acid:H(+) symporter AroP [Intracellular trafficking, secretion, and vesicular transport]
- eda (b1850): KHG/KDPG aldolase [Carbohydrate transport and metabolism]
- edd (b1851): phosphogluconate dehydratase [Amino acid transport and metabolism]
- gntT (b3415): high-affinity gluconate transporter [Inorganic ion transport and metabolism]
- gntK (b3437): D-gluconate kinase, thermostable [Nucleotide transport and metabolism]
- fdoH (b3893): formate dehydrogenase O subunit beta [Energy production and conversion]
- idnR (b4264): DNA-binding transcriptional dual regulator IdnR [Transcription]
- idnT (b4265): L-idonate/5-ketogluconate/gluconate transporter [Inorganic ion transport and metabolism]
- idnO (b4266): 5-keto-D-gluconate 5-reductase [Lipid transport and metabolism]
- idnD (b4267): L-idonate 5-dehydrogenase [Amino acid transport and metabolism]
- idnK (b4268): D-gluconate kinase, thermosensitive [Nucleotide transport and metabolism]
- gntU (b4476): low-affinity gluconate transporter [Inorganic ion transport and metabolism]

iModulon: Gluconate iModulon
Regulator: GntR and Crp
Function: Gluconate transport and catabolism (Entner-Doudoroff)
Category: Uncharacterized
Overlap with the known regulon: precision 67%, recall 80%
